Organism: Candidozyma auris
Source: Gene Ontology annotations
Aspect: biological process
Evidence codes: IEA electronic annotation

Genes annotated directly (2):
- CJI97_002269: acts upstream of or within, IEA
- CJI97_005313: acts upstream of or within, IEA

GO term: carbamoyl phosphate biosynthetic process
The chemical reactions and pathways resulting in the formation of carbamoyl phosphate, an intermediate in the urea cycle and other nitrogen compound metabolic pathways.
Identifier: GO:0070409
Synonyms: carbamoyl phosphate anabolism; carbamoyl phosphate biosynthesis; carbamoyl phosphate formation; carbamoyl phosphate synthesis; carbamyl phosphate biosynthetic process
Parent terms: is a carbamoyl phosphate metabolic process; is a organophosphate biosynthetic process
